# Ssh1 translocon complex

Organism: Arabidopsis thaliana
Source: Gene Ontology annotations
Aspect: cellular component
Evidence codes: IBA biological aspect of ancestor

A translocon complex that contains a core heterotrimer of alpha, beta and gamma subunits, and may contain additional proteins (translocon-associated proteins or TRAPs); in budding yeast the core proteins are Ssh1p, Sbh2p, and Sss1p. The Ssh1 translocon complex is involved in the cotranslational pathway of protein transport across the ER membrane, and recognizes proteins bearing strongly hydrophobic signal sequences.

Genes annotated directly (3):
- AT3G48570 (secE/sec61-gamma protein transport protein): part of, IBA
- AT5G50460 (secE/sec61-gamma protein transport protein): part of, IBA
- AT4G24920 (secE/sec61-gamma protein transport protein): part of, IBA

Identifier: GO:0071261
Parent terms: is a translocon complex
